Set: PMC4335352 F5
Species: Homo sapiens
Database: Enrichr library PFOCR Pathways 2023
Study: PMC4335352
Set type: genes read from a pathway figure of a published paper
Resource: https://pfocr.wikipathways.org/

Genes (12):
PDK1, RHEB, EIF4B, EIF4E, RICTOR, ULK1, MTOR, RPS6, TSC2, MLST8, TSC1, BRAF
